GO term: negative regulation of photoreceptor cell differentiation
Species: Macaca mulatta
Database: Gene Ontology annotations
Description: Any process that stops, prevents, or reduces the frequency, rate or extent of photoreceptor cell differentiation. An example of this process is found in Drosophila melanogaster.
Identifier: GO:0046533
Synonyms: down regulation of photoreceptor cell differentiation; down regulation of photoreceptor differentiation; down-regulation of photoreceptor cell differentiation; down-regulation of photoreceptor differentiation; downregulation of photoreceptor cell differentiation; downregulation of photoreceptor differentiation
Parent terms: is a negative regulation of neuron differentiation; is a regulation of photoreceptor cell differentiation; is a negative regulation of multicellular organismal process
Regulates: negatively regulates photoreceptor cell differentiation
Aspect: biological process
Evidence codes: IEA electronic annotation; ISS sequence or structural similarity

Genes annotated directly (3):
- SOX9 (SRY-box transcription factor 9): involved in, ISS
- DLX2 (distal-less homeobox 2): involved in, IEA
- DLX1 (distal-less homeobox 1): involved in, IEA
